# GO0002526 acute inflammatory response

Organism: Homo sapiens
Source: miEAA, miRWalk GO mature

microRNAs (21):
- hsa-miR-1-3p
- hsa-miR-122-5p
- hsa-miR-124-3p
- hsa-miR-125b-5p
- hsa-miR-126-3p
- hsa-miR-128-3p
- hsa-miR-130a-3p
- hsa-miR-130b-3p
- hsa-miR-148a-3p
- hsa-miR-155-5p
- hsa-miR-15b-5p
- hsa-miR-16-5p
- hsa-miR-186-5p
- hsa-miR-18a-5p
- hsa-miR-197-3p
- hsa-miR-19b-3p
- hsa-miR-200a-3p
- hsa-miR-335-5p
- hsa-miR-484
- hsa-miR-615-3p
- hsa-miR-98-5p
